Organism: Homo sapiens
Source: Harmonizome dataset HMDB Metabolites of Enzymes
Set type: metabolite
Association: protein-metabolite associations by manual literature curation
Measurement: association by literature curation

Genes (34):
- MOGAT3 (monoacylglycerol O-acyltransferase 3)
- CPT1B (carnitine palmitoyltransferase 1B)
- CETP (cholesteryl ester transfer protein)
- MGLL (monoglyceride lipase)
- PNLIPRP2 (pancreatic lipase related protein 2 (gene/pseudogene))
- MOGAT2 (monoacylglycerol O-acyltransferase 2)
- LIPA (lipase A, lysosomal acid type)
- P4HB (prolyl 4-hydroxylase subunit beta)
- DGAT1 (diacylglycerol O-acyltransferase 1)
- LPL (lipoprotein lipase)
- LIPF (lipase F, gastric type)
- CEL (carboxyl ester lipase)
- PNPLA3 (patatin like domain 3, 1-acylglycerol-3-phosphate O-acyltransferase)
- MTTP (microsomal triglyceride transfer protein)
- MOGAT1 (monoacylglycerol O-acyltransferase 1)
- APOC3 (apolipoprotein C3)
- CD36 (CD36 molecule (CD36 blood group))
- CES1 (carboxylesterase 1)
- PLB1 (phospholipase B1)
- APOE (apolipoprotein E)
- CPT1A (carnitine palmitoyltransferase 1A)
- APOA1 (apolipoprotein A1)
- DGAT2 (diacylglycerol O-acyltransferase 2)
- PNPLA4 (patatin like domain 4, phospholipase and triacylglycerol lipase)
- SLC27A1 (solute carrier family 27 member 1)
- LIPC (lipase C, hepatic type)
- LIPG (lipase G, endothelial type)
- APOB (apolipoprotein B)
- APOA5 (apolipoprotein A5)
- LIPE (lipase E, hormone sensitive type)
- CPT2 (carnitine palmitoyltransferase 2)
- PNLIP (pancreatic lipase)
- APOA4 (apolipoprotein A4)
- PNLIPRP1 (pancreatic lipase related protein 1)

Set: TG(24:0/22:2(13Z,16Z)/22:5(7Z,10Z,13Z,16Z,19Z))
Link: http://www.hmdb.ca/metabolites/HMDB47506
